GO term: positive regulation of gene expression via chromosomal CpG island demethylation
Species: Canis lupus familiaris
Database: Gene Ontology annotations
Description: An epigenetic gene regulation mechanism that positively regulates gene expression by demethylation of cytosine residues in chromosomal CpG islands. CpG islands are genomic regions that contain a high frequency of the CG dinucleotide and are often associated with the transcription start site of genes.
Identifier: GO:0044029
Synonyms: DNA hypomethylation of CpG island; hypomethylation of CpG island; positive regulation of gene expression via chromosomal CpG dinucleotide demethylation
Parent terms: is a transcription initiation-coupled chromatin remodeling
Aspect: biological process
Evidence codes: IEA electronic annotation; ISS sequence or structural similarity

Genes annotated directly (1):
- AICDA (activation induced cytidine deaminase): involved in, ISS

Genes annotated directly: involved in, IEA (5):
- TET1 (tet methylcytosine dioxygenase 1)
- TET2 (tet methylcytosine dioxygenase 2)
- APOBEC2 (apolipoprotein B mRNA editing enzyme catalytic subunit 2)
- OGG1 (8-oxoguanine DNA glycosylase)
- EGR1 (early growth response 1)
